# lactic acidosis

Organism: Mus musculus
Source: Rat Genome Database disease ontology annotations
Evidence codes: IAGP association of genotype and phenotype; ISO sequence orthology

A metabolic acidosis characterized by buildup of lactate.

Genes annotated directly (44):
- Suclg1 (succinate-CoA ligase, GDP-forming, alpha subunit): ISO from ClinVar PMID:25741868
- Scn4a (sodium channel, voltage-gated, type IV, alpha): ISO from ClinVar PMID:19118277
- Arx (aristaless related homeobox): ISO from ClinVar PMID:25741868
- Atp5po (ATP synthase peripheral stalk subunit OSCP): ISO from ClinVar PMID:25741868
- mt-Nd6 (NADH dehydrogenase 6, mitochondrial): IAGP from MouseDO
- Opa1 (OPA1, mitochondrial dynamin like GTPase): ISO from ClinVar PMID:25741868
- Oplah (5-oxoprolinase (ATP-hydrolysing)): ISO from ClinVar PMID:25741868
- Dnmt3a (DNA methyltransferase 3A): ISO from ClinVar PMID:25741868
- Tafazzin (tafazzin, phospholipid-lysophospholipid transacylase): ISO from ClinVar PMID:17846786
- Vars2 (valyl-tRNA synthetase 2, mitochondrial): ISO from ClinVar PMID:25741868
- Hmbs (hydroxymethylbilane synthase): ISO from ClinVar PMID:11013452
- Fbp1 (fructose bisphosphatase 1): ISO from ClinVar PMID:25741868
- Pus7 (pseudouridylate synthase 7): ISO from ClinVar PMID:25741868
- Slc25a19 (solute carrier family 25 (mitochondrial thiamine pyrophosphate carrier), member 19): ISO from ClinVar PMID:25741868
- Ren1 (renin 1 structural): ISO from ClinVar PMID:25741868
- Rtn4ip1 (reticulon 4 interacting protein 1): ISO from ClinVar PMID:25741868
- Echs1 (enoyl Coenzyme A hydratase, short chain, 1, mitochondrial): ISO from ClinVar PMID:25741868
- Hadhb (hydroxyacyl-CoA dehydrogenase trifunctional multienzyme complex subunit beta): ISO from ClinVar PMID:25741868
- Gnb1 (guanine nucleotide binding protein (G protein), beta 1): ISO from ClinVar PMID:25485910
- Fbxl4 (F-box and leucine-rich repeat protein 4): ISO from ClinVar PMID:25741868
- Polg (polymerase (DNA directed), gamma): ISO from ClinVar PMID:16621917
- Tars2 (threonyl-tRNA synthetase 2, mitochondrial (putative)): ISO from ClinVar PMID:25741868
- Ca5a (carbonic anhydrase 5A): ISO from ClinVar PMID:25741868
- Foxred1 (FAD-dependent oxidoreductase domain containing 1): ISO from ClinVar PMID:16199547
- Tmem70 (transmembrane protein 70): ISO from ClinVar PMID:17576681
- Plat (plasminogen activator, tissue): ISO from CTD PMID:25331496
- Dnm1l (dynamin 1-like): ISO from CTD PMID:17460227
- Tango2 (transport and golgi organization 2): ISO from ClinVar PMID:25741868
- Mybpc3 (myosin binding protein C, cardiac): ISO from ClinVar PMID:12788380
- Mrps23 (mitochondrial ribosomal protein S23): ISO from ClinVar PMID:25741868
- Tufm (Tu translation elongation factor, mitochondrial): ISO from ClinVar PMID:17160893
- Surf1 (surfeit gene 1): ISO from ClinVar PMID:10443880
- Pdha1 (pyruvate dehydrogenase E1 alpha 1): ISO from CTD PMID:2537010
- Lonp1 (lon peptidase 1, mitochondrial): ISO from ClinVar PMID:25741868
- Pnpt1 (polyribonucleotide nucleotidyltransferase 1): ISO from ClinVar PMID:25741868
- Foxg1 (forkhead box G1): ISO from ClinVar PMID:25741868
- Ngly1 (N-glycanase 1): ISO from ClinVar PMID:32581362
- Palb2 (partner and localizer of BRCA2): ISO from ClinVar PMID:25741868
- Dguok (deoxyguanosine kinase): ISO from ClinVar PMID:25741868
- Agk (acylglycerol kinase): ISO from ClinVar PMID:25741868
- Pygl (liver glycogen phosphorylase): IAGP PMID:17705025
- Hmgcs2 (3-hydroxy-3-methylglutaryl-Coenzyme A synthase 2): ISO from ClinVar PMID:25741868
- mt-Tl1 (tRNA leucine 1, mitochondrial): ISO from ClinVar PMID:10799437; ISO from CTD PMID:17018649
- Rrm2b (ribonucleotide reductase M2 B (TP53 inducible)): ISO from CTD PMID:19138848

Genes annotated directly: ISO from ClinVar (8):
Apoo, Cdkl5, Chchd4, Letm1, Son, Trmt10c, Trmu, Wnt7a

Further genes annotated to more specific terms (18):
- Bcs1l (BCS1 homolog, ubiquinol-cytochrome c reductase complex chaperone)
- Dlat (dihydrolipoamide S-acetyltransferase)
- Dld (dihydrolipoamide dehydrogenase)
- Gata6 (GATA binding protein 6)
- Iscu (iron-sulfur cluster assembly enzyme)
- Lars2 (leucyl-tRNA synthetase, mitochondrial)
- Lias (lipoic acid synthetase)
- Mpc1 (mitochondrial pyruvate carrier 1)
- Mrps16 (mitochondrial ribosomal protein S16)
- mt-Ts1 (tRNA serine 1, mitochondrial)
- Pcx (pyruvate carboxylase)
- Pdhb (pyruvate dehydrogenase (lipoamide) beta)
- Pdhx (pyruvate dehydrogenase complex, component X)
- Pdp1 (pyruvate dehydrogenase phosphatase catalytic subunit 1)
- Pnpla8 (patatin-like phospholipase domain containing 8)
- Ppp1r12b (protein phosphatase 1, regulatory subunit 12B)
- Suclg2 (succinate-Coenzyme A ligase, GDP-forming, beta subunit)
- Tsfm (Ts translation elongation factor, mitochondrial)

Identifier: DOID:3650
Parent terms: is a metabolic acidosis
Child terms with annotated genes: mitochondrial DNA depletion syndrome 9 (2); mitochondrial pyruvate carrier deficiency (1); GRACILE syndrome (2); combined oxidative phosphorylation deficiency 2 (1); combined oxidative phosphorylation deficiency 3 (1); Hyperglycinemia, Lactic Acidosis, and Seizures (1); Pyruvate Dehydrogenase E1 Alpha Deficiency (2); Mitochondrial Myopathy with Lactic Acidosis (2); Pyruvate Dehydrogenase E3-Binding Protein Deficiency (1); Congenital Infantile Lactic Acidosis (7); Pyruvate Dehydrogenase Phosphatase Deficiency (2); Myopathy with Lactic Acidosis, Hereditary (1); Pyruvate Dehydrogenase E2 Deficiency (1)
